Organism: Homo sapiens
Source: TransmiR v3, ChIP-seq

Level 1: binding at a predicted promoter (13):
hsa-mir-3163, hsa-mir-130b, hsa-mir-6733, hsa-mir-486-1, hsa-mir-7-3, hsa-mir-6752, hsa-mir-153-1, hsa-mir-12136, hsa-mir-301b, hsa-mir-340, hsa-mir-3940, hsa-mir-4793, hsa-mir-626

Level 2: binding at a promoter supported by high-throughput data (15):
- hsa-mir-640
- hsa-mir-20a
- hsa-mir-19b-1
- hsa-mir-1253
- hsa-mir-92a-1
- hsa-mir-19a
- hsa-mir-4458
- hsa-mir-17
- hsa-mir-6512
- hsa-mir-4485
- hsa-mir-18a
- hsa-mir-3618
- hsa-mir-4774
- hsa-mir-1306
- hsa-mir-6816

Transcription factor: ATF6 (activating transcription factor 6)
